# GGGUCAC

Organism: Sus scrofa
Source: miEAA, miRBase Seed family mature

microRNAs (1):
- ssc-miR-2366
